Organism: Homo sapiens
Source: ChEA3 tissue library, cervix
Content: genes co-expressed with the factor in samples of this tissue

Co-expressed genes (300):
ZNF470, ZNF383, HAPSTR1, GTF2IP7, RP11-568K15.1, RP11-226E21.4, ZNF765, BCLAF3, ZNF19, ZNF28, CROCCP3, ADCY2, PDXDC2P, MACROD2, GTF2IP12, GPATCH2L, SLC71A3P, RBM4B, LINC00680, PDE4DIP, CHFR, SPDYE1, MAGI2, SUGT1, NOTCH2NLA,
CCDC32, GSTM2, ARSD, ZC3H12B, POLR1HASP, CHST6, SPDYE6, HSD17B2, SPECC1L-ADORA2A, ADAP2, CARINH, SIAH1, SMIM31, ACOT11, SPDYE5, RP1-274L7.4, TAOK1, TPTE2P6, DNAJB13, VASH1, BPIFB9P, ZNF385C, MEF2C, PARGP1, KIAA1614,
SHISAL2A, CACNB4, TULP4, ZC3H6, ANKRD6, ZNF839, CASP8AP2, PLEKHM3, ZNF761, ZNF140, RP1-283E3.4, LGALS9, ZNF280D, ZNF518A, GUSBP2, ZNF345, TACR2, NBPF3, MED6, CHRNB2, HLA-L, UBE2Q2P1, CCDC148, ACYP2, AMZ1,
BMS1P2, FRG1HP, NCKAP1L, CTTNBP2NL, ZNF773, TIAM2, RASGRP1, MRPS31P5, MLYCD, ACSM3, LRRC74BNL, ZNF549, SYNJ2BP, SYNE3, ELN, GNB5, SMIM8, NBPF1, PDZK1, BEAN1, ERVK3-1, CATSPERB, XKR5, VMA12, C2orf92,
C10orf143, GALNT16, DNM1P51, SLC16A12, TIE1, ZNF571, DMAC2L, HYDIN, CH17-472G23.2, FUT4, ZC3H10, IFT38, RHEX, NUTM2B, TPTEP1, CROCC2, LMCD1, CCDC180, OGFRL1, ABRAXAS1, CHMP4A, A1BG, TSGA13, ZNF605, CR848007.2,
RP11-572F4.1, ABO, IQANK1, CROCCP2, CERS6, ZNF788P, SLC5A1, WHAMMP3, STARD13, HDAC9, IKZF3, CCDC150P1, P2RY1, RP5-1063M23.3, KCNB1, SDHAP1, LAT, LASP1NB, KRT18P57, CPEB2, FLRT1, SLC25A51, GBGT1, RRN3P2, RPL23AP87,
RP4-803A2.2, ZFP90, SRGAP3, RP3-472M2.2, DIPK2B, ZNF813, MALL, FDPSP7, FGD5, RP11-252A24.2, SERHL2, BPI, NXPE3, ASRGL1, ZFP92, R3HDM2, ADAT1, UBE2L5, LRRC49, WNT2B, HNRNPA1P76, UBE2L2, TECPR2, XX-FW81066F1.2, BAALC,
RP11-100G15.12, TMEM260, WTIP, FAM91A1, RP11-458D21.5, RP11-646I6.3, KRASP1, CLMN, KIF27, SPEF2, INSL6, KCNE3, ARMCX4, PSPC1P1, RP11-89K11.1, RUNDC3A, ANKRD36BP1, BLID, PGCKA1, CDC42EP3, ADIPOQ, LRRC37BP1, FPGT-TNNI3K, INO80D, FAM153B,
RP11-124L9.6, CLSTN2, RP11-807E13.2, ZNF808, HMCN2, ZNF702P, CGNL1, SEPTIN7P6, OVOL1, SAA2, ZNF529, RP11-686G8.1, SRARP, YTHDF3, MRPS6P2, GUSBP1, RP11-454P7.3, UPK1A, ADAM20, ZNF154, KCNC2, AAMDC, ENO4, TTC5, DIP2C-AS1,
XYLT1, NR2E3, FGF14, SLC25A34, FRRS1L, AC006116.20, AC093642.5, ULK4P1, RPSAP41, ZNF573, CREB1, ZNF564, PCBP2P1, UBOX5, ADCY4, ACKR5, SPDYE15, NBPF12, ALG1L2, FRMPD2, FLG, TRPV2, AKTIP, CYP4A11, FOXN3,
RP11-401E9.3, CLCP1, RP11-701H24.9, CAVIN2, CSNK1A1P1, CTC-527H23.1, RP11-848P1.9, ENPP7P10, SLIT3, CTB-20D2.1, HOMER2, NLRP3P1, OR7E47P, RP11-295P9.13, RP11-15B24.5, FAM231D, OR10AB1P, SAA1, GDF7, BMS1P7, ZNF718, GRM5, FER1L5, KLK11, RP11-98L12.2,
MYH11, FXYD6, APBA1, RNASE4, ULK4P2, SYT16, USP6NL, IGHGP, OR1H1P, RP11-146B14.1, ENPP7P1, SPTLC1P1, RP11-495P10.10, SCN3A, HMGN2P35, RP11-84A14.6, RP11-322N21.2, CSPG4P11, RP11-15H20.8, TIRAP, CCND2P1, CFTR, BMS1P4, OR51C1, KCNG1

Transcription factor: ZNF611 (zinc finger protein 611)
